# VDR 24787735 CHIPSEQ THP1 HUMAN

Organism: Homo sapiens
Source: ChEA3, literature ChIP-seq library
Content: genes bound by the factor in one published ChIP-seq study

Putative targets (743):
ABCA1, ABCB4, ABCD2, ACO1, ACP3, ACSL1, ACTL7B, ACTL9, ACTN4, ACTR3, ACVR1B, ADAM19, ADAM28, ADAMDEC1, ADAT2, ADCY8, ADGRA2, ADGRB3, ADGRE5, ADGRF1, ADGRL3, ADGRL4, ADGRV1, ADPGK, ADPRHL1,
AFF1, AGPAT1, AGPAT4, AGTPBP1, AIG1, AK3, AKR1B1, ALDH8A1, ALDOA, ALK, ALLC, AMZ2P1, ANKDD1A, ANKRD10, ANP32CP, AOC1, AP1S3, APBB1IP, APOB, ARHGAP1, ARHGAP18, ARHGAP25, ARHGEF2, ARID1B, ARID4A,
ARL5C, ARMC2, ARTN, ASAP2, ASCC1, ASF1B, ATP10A, ATP6V1G3, ATXN8OS, AZIN1, B3GALT2, B3GNT2, BAG3, BARX1, BASP1, BASP1-AS1, BCKDHB, BCL11A, BCL2, BCL2L10, BCL2L11, BCL2L14, BCL6, BHLHE40, BLMH,
BNC2, BRPF3, BTG1, C2CD5, C7, CA2, CA5A, CAMK2D, CAMP, CAP1, CARD11, CCDC30, CCDC83, CCDC93, CCL22, CCL3, CCNL1, CCNQP1, CCR1, CD14, CD1D, CD248, CD2AP, CD38, CD82,
CD93, CDC42EP3, CDC5L, CDH9, CDKL2, CDKN1A, CEBPB, CEBPD, CEP162, CHD2, CHD7, CHML, CHRNA2, CHRNB3, CHRNB4, CHST1, CHST3, CHSY1, CITED4, CLCN7, CLIC1, CLMN, CLVS1, CMC1, CMIP,
CMKLR1, CNST, CNTNAP5, COL11A2, COL13A1, COL16A1, COL23A1, COL9A2, COPS8, COQ2, CORO2B, CORO7, CPEB2, CPEB4, CPQ, CRADD, CRISPLD2, CRTAM, CRYBG1, CRYGS, CRYZL1, CSF2, CST3, CTPS1, CTSB,
CTSD, CUL2, CUX1, CXCL8, CXCR4, CYB5A, CYP19A1, CYP26B1, CYTH4, DAD1P1, DAP, DBNL, DCTD, DEGS1, DHRS9, DIAPH3, DISC2, DLEU7, DMRT2, DMXL2, DNAJC5B, DNMT3A, DPF3, DRAM1, DRC10,
DRC8, DSCAML1, DTNBP1, DUSP10, DYNLT5, DYSF, EBF3, EFL1, EFNA5, EGF, EGLN1, EHMT1, ELF4, ELL, EMCN, ENC1, ENSA, EPHA5, EPHB1, ERBIN, ETS1, ETV6, EVL, EXOSC7, EXT1,
EXTL3, FAM120AOS, FAM13A-AS1, FAM20C, FAM53B, FAR2, FBP1, FBXW11, FFAR2, FGD3, FGGY, FKBP5, FLNB, FLRT2, FMOD, FOXA2, FOXK1, FOXN3, FOXO3, FOXP2, FOXP4, FSCB, FSTL5, FTL, FTMT,
FTO, GALM, GALNT2, GALNT5, GAS7, GASK1B, GET4, GFI1, GINS2, GJA1, GJB6, GLI3, GM2A, GNA14, GNRH1, GOLPH3, GPATCH2, GPBP1, GPN1, GPR18, GPR6, GPR65, GPT2, GRHL2, GRK5,
GSE1, GSTK1, GSX1, GTF3A, GUCA2A, HAS2-AS1, HAUS3, HDAC4, HIC2, HIVEP1, HIVEP3, HJV, HLX, HMGCS1, HNRNPU, HOMER3, HOOK1, HSD17B2, HSPB3, HTN3, HTR2A, HTT, HYDIN, IER5, IFI27,
IFNGR1, IGF2R, IGFBP3, IGFBP7, IKZF1, IL23R, IL6, ILF2, INHBA, INSIG1, INSR, INSYN2B, IREB2, IRF2BP2, IRF5, IRS1, IRS2, IRX3, ITGA6, ITGAM, ITGB1BP1, ITPK1-AS1, ITPR1, KBTBD12, KCNF1,
KCNIP1, KCNJ1, KCNK2, KCNQ3, KCNQ5, KCNV2, KCTD19, KCTD3, KDM4A, KDM5B, KIAA0040, KISS1, KLF9, KRT35, L3MBTL3, LAMB3, LAMC2, LDHD, LGMN, LGSN, LHFPL1, LILRB4, LIMD1, LMO2, LMO3,
LNX1, LONRF1, LPGAT1, LPP, LRATD1, LRCH4, LRFN5, LRIG1, LRP12, LRRC20, LRRC3B, LRRC61, LRRC8A, LRRC8C, LRRTM1, LRTOMT, LSM3, LTA4H, LTC4S, LUZP6, LY6E, LYPD1, LYST, LYZL2, LZTS1,
MACC1, MACROH2A1, MAF, MALAT1, MAP3K1, MAPK1, MAPK13, MARCKS, MARK1, MAT2A, MAX, MBL2, MBP, MC4R, MCPH1, MCTP2, MED30, MED4, METTL13, MFSD2A, MICAL2, MIR1207, MIR1208, MIR125B1, MIR1284,
MIR1288, MIR139, MIR1537, MIR1910, MIR21, MIR211, MIR30D, MIR557, MIR610, MIR620, MIR636, MIR708, MPND, MREG, MRPL33, MRPL36, MRPS23, MSL2, MSL3, MSMB, MSRB3, MSTN, MTF1, MTHFD2, MTMR7,
MTSS1, MYCL, MYH9, MYO1D, MYO1G, MYO9B, NAPSB, NASP, NCAM2, NCF2, NCK2, NCOR2, NDRG1, NEFH, NEGR1, NEK6, NFE2, NFIA, NFKBIA, NFKBIB, NGF, NHSL1, NID1, NIFK, NIN,
NINJ1, NKD1, NLGN4X, NMUR1, NPFFR1, NPVF, NR3C1, NRIP1, NRN1, NRROS, NT5DC3, NTM, NUDT3, NUFIP2, NXT1, NYAP2, OAT, OAZ1, OBSCN, OPRK1, OR11G2, OR2AT4, OR4S1, OR52W1, OSGIN2,
OSR1, OSR2, OTOF, OTOL1, P2RX7, P4HA3, P4HB, PABPC1, PABPC1P2, PACRG, PAN2, PAX3, PCSK1, PDCD1LG2, PDCD6IP, PDE4DIP, PDGFC, PDZD7, PFDN1, PGBD5, PHACTR3, PHF10, PIAS1, PIEZO1, PIP4P1,
PITPNC1, PITRM1, PKD2, PKDCC, PKHD1, PLA2G2C, PLAU, PLB1, PLEK, PLEKHA3, PLEKHO1, PLXNA2, PLXNB2, PMS2P3, PNKD, PNMA8B, PNPLA1, POC5, POLR1D, POLR3B, POU4F2, POU5F1B, PPARGC1B, PPP1R3B, PPP2R3A,
PPT1, PRDM1, PRDM6, PREX1, PRICKLE1, PRKACG, PRKAG2, PRKCH, PRKCQ, PRMT7, PRMT9, PRPS1L1, PRPS2, PSAP, PSMA6, PSPC1, PTAFR, PTBP2, PTGER3, PTGER4, PTK2B, PTPRJ, PTPRK, PUDP, PURG,
PXMP4, PYGL, QPCT, RAB20, RAB24, RAB3D, RAPGEF2, RAPGEF3, RASEF, RBM15, RBMS1, RBMS3, RCAN2, RCSD1, REEP1, RELL1, RELT, RET, RETN, RFLNA, RFPL2, RFX3, RGS20, RHOH, RHOU,
RIN2, RIOK2, RNASE12, RND3, RNF139, RNF24, RNF38, ROBO2, ROPN1B, ROS1, RPL10A, RPRD2, RPUSD4, RRAGC, RUSC2, SALL3, SAT1, SATB2, SCARB1, SCTR, SEC22B, SEC61B, SEL1L3, SEMA4B, SEMA4D,
SEMA6B, SERINC2, SETDB1, SEZ6, SFMBT2, SFT2D1, SH2D4A, SHH, SHOX2, SIGLEC12, SIPA1L2, SIRPA, SKA2, SLC10A2, SLC13A1, SLC1A3, SLC22A23, SLC25A13, SLC25A36, SLC2A1, SLC36A2, SLC37A2, SLC38A2, SLC38A6, SLC39A10,
SLC6A19, SLC6A6, SLC7A10, SLC9A3, SLCO5A1, SLITRK6, SMAP2, SMPD3, SNAPC5, SNORA14B, SNORA3B, SNORA60, SNORD117, SNORD53, SNRK, SNTB1, SP100, SPAG6, SPATS2L, SPG7, SPIDR, SPOCK1, SPSB1, SPSB4, SRGN,
SSH1, SSPN, ST13P4, ST3GAL1, ST3GAL3, STARD4, STRA6, STRN4, STX6, SV2C, SYNGAP1, SYT2, TAF1B, TARBP1, TARS1, TBC1D14, TBC1D5, TBL1XR1, TBP, TBX15, TBX20, TBXAS1, TCF7L2, TDRD6, TDRKH,
TENT5A, TENT5D, TERT, TESPA1, TEX264, TFRC, TLE4, TMCC1, TMEM100, TMEM105, TMEM123, TMEM126B, TMEM171, TMEM176A, TMEM181, TMEM215, TMEM37, TMEM65, TNFAIP3, TNFRSF14, TNFSF8, TNR, TNS3, TOP1, TOP2B,
TOX, TPD52L3, TPM4, TPX2, TRERF1, TRIB1, TRIM35, TSPOAP1, TTC14, TTC39A, TUSC1, TUSC7, TWIST2, TXNIP, TXNRD1, TYRP1, UACA, UBASH3B, UGCG, ULK4, UMPS, UQCRB, USE1, USP10, USP2,
UST, UTRN, UTS2B, VAMP5, VCAM1, VLDLR, VOPP1, VPS37B, VSTM1, WDR81, WHAMM, WSB1, WT1, WWC2, XKR3, XRCC1, XYLT1, YWHAQ, ZBBX, ZBTB7A, ZCCHC24, ZEB2, ZFAT, ZMIZ1, ZNF107,
ZNF217, ZNF225, ZNF280B, ZNF366, ZNF438, ZNF487, ZNF496, ZNF516, ZNF521, ZNF556, ZNF608, ZNF648, ZNF703, ZNF706, ZNF77, ZNF780A, ZSWIM6, ZYG11A
